siRNA transcription
Mus musculus, Gene Ontology annotations

The transcription of a small interfering RNA from an RNA template.

Identifier: GO:0140745
Parent terms: is a RNA-templated transcription
Aspect: biological process
Evidence codes: IEA electronic annotation; ISO sequence orthology

Genes annotated directly (1):
- Tert (telomerase reverse transcriptase): involved in, IEA; ISO
